Organism: Homo sapiens
Source: Rat Genome Database disease ontology annotations
Evidence codes: IAGP association of genotype and phenotype

Genes annotated directly (1):
- CLIC2 (CLIC family member 2): IAGP from ClinVar; IAGP from ClinVar PMID:25741868

Disease: X-linked intellectual disability-cardiomegaly-congestive heart failure syndrome
A syndromic X-linked intellectual disability characterized by intellectual disability, delayed psychomotor development, seizures, large joint contractures, cardiac abnormalities, and abnormal positioning of the thumbs that has material basis in mutation in the CLIC2 gene on chromosome Xq28.
Identifier: DOID:0060828
Synonyms: MRXS32; syndromic X-linked intellectual developmental disorder 32; syndromic X-linked mental retardation 32
Parent terms: is a syndromic X-linked intellectual disability
